GO term: anterior/posterior axis specification, embryo
Species: Caenorhabditis elegans
Database: Gene Ontology annotations
Description: The specification of the anterior/posterior axis of the embryo by the products of genes expressed maternally and genes expressed in the zygote.
Identifier: GO:0008595
Parent terms: is a embryonic axis specification; is a anterior/posterior axis specification; part of tripartite regional subdivision
Child terms with annotated genes: maternal determination of anterior/posterior axis, embryo (16)
Aspect: biological process
Evidence codes: IGI genetic interaction; IMP mutant phenotype; NAS non-traceable author statement

Genes annotated directly (15):
- apx-1 (Anterior pharynx in excess protein 1;Delta-like protein;EGF-like domain-containing protein): involved in, NAS PMID:8156602
- cdk-1 (Cyclin-dependent kinase 1): involved in, IGI with par-2 PMID:25658117
- cul-2 (Cullin-2): involved in, IMP PMID:15215209
- cyb-2.1 (G2/mitotic-specific cyclin-B): involved in, IGI with par-2 PMID:25658117; IGI with par-2, cyb-2.2 PMID:25658117
- cyb-2.2 (Cyclin N-terminal domain-containing protein): involved in, IGI with cyb-2.1, par-2 PMID:25658117; IGI with par-2 PMID:25658117
- elc-1 (Elongin-C): involved in, IMP PMID:15215209
- emb-30 (Abnormal embryogenesis protein 30): involved in, IMP PMID:15215209
- math-33 (Ubiquitin carboxyl-terminal hydrolase 7): involved in, IGI with usp-46, T05H10.1 PMID:23209443; IMP PMID:23209443
- nop-1 (Pseudocleavage protein nop-1): involved in, IMP PMID:22918944
- pam-1 (Puromycin-sensitive aminopeptidase): involved in, IMP (occurs in P0) PMID:17021038; IMP PMID:20599902; IMP PMID:28065742
- rbx-1 (RING-box protein 1): involved in, IMP PMID:15215209
- src-1 (Tyrosine protein-kinase src-1): involved in, IMP PMID:12110172
- T05H10.1 (Ubiquitin carboxyl-terminal hydrolase 47): involved in, IGI with usp-46, math-33 PMID:23209443; IGI with par-2 PMID:23209443
- usp-46 (Ubiquitin carboxyl-terminal hydrolase 46): involved in, IGI with T05H10.1, math-33 PMID:23209443
- zyg-11 (Early embryogenesis protein zyg-11): involved in, IMP PMID:15215209

Further genes annotated to more specific terms (16):
csr-1 drh-3 ego-1 ekl-1 elli-1 mbk-2 meg-1 meg-2 meg-3 meg-4 npp-10 pgl-1 pptr-1 pptr-2 sir-2.4 tag-250
